Regulator: MITF (melanocyte inducing transcription factor)
Species: Homo sapiens
Database: RegNetwork

Targets (45):
- TRAP
- PIAS3 (protein inhibitor of activated STAT 3)
- PATZ1 (POZ/BTB and AT hook containing zinc finger 1)
- PAX3 (paired box 3)
- FOS (Fos proto-oncogene, AP-1 transcription factor subunit)
- TRPM1 (transient receptor potential cation channel subfamily M member 1)
- RPS6KA1 (ribosomal protein S6 kinase A1)
- GPNMB (glycoprotein nmb)
- DCT (dopachrome tautomerase)
- TYR (tyrosinase)
- TFEC (transcription factor EC)
- TFE3 (transcription factor binding to IGHM enhancer 3)
- HERC2 (HECT and RLD domain containing E3 ubiquitin protein ligase 2)
- TYRP1 (tyrosinase related protein 1)
- LEF1 (lymphoid enhancer binding factor 1)
- PMEL (premelanosome protein)
- PAX6 (paired box 6)
- MAPK1 (mitogen-activated protein kinase 1)
- CTSK (cathepsin K)
- HIF1A (hypoxia inducible factor 1 subunit alpha)
- GSK3B (glycogen synthase kinase 3 beta)
- MAPK14 (mitogen-activated protein kinase 14)
- UBE2I (ubiquitin conjugating enzyme E2 I)
- BCL2A1 (BCL2 related protein A1)
- ACP5 (acid phosphatase 5, tartrate resistant)
- SPI1 (Spi-1 proto-oncogene)
- CDK2 (cyclin dependent kinase 2)
- PPARGC1A (PPARG coactivator 1 alpha)
- TFEB (transcription factor EB)
- SERPINF1 (serpin family F member 1)
- HOXB4 (homeobox B4)
- EP300 (EP300 lysine acetyltransferase)
- MAPK3 (mitogen-activated protein kinase 3)
- OTX2 (orthodenticle homeobox 2)
- BIRC7 (baculoviral IAP repeat containing 7)
- KCNMA1 (potassium calcium-activated channel subfamily M alpha 1)
- CTNNB1 (catenin beta 1)
- PRKCB (protein kinase C beta)
- MLANA (melan-A)
- MC1R (melanocortin 1 receptor)
- SUMO1 (small ubiquitin like modifier 1)
- OCA2 (OCA2 melanosomal transmembrane protein)
- MET (MET proto-oncogene, receptor tyrosine kinase)
- KIT (KIT proto-oncogene, receptor tyrosine kinase)
- BEST1 (bestrophin 1)
